Cell type: Monocytes, spleen
Species: Homo sapiens
Database: Human Reference Atlas ASCT+B tables
Located in: Splenic Cord; Perifollicular Zone
Organ: spleen
References: https://doi.org/10.1182/bloodadvances.2017015008; https://doi.org/10.1186/s13059-019-1906-x; https://doi.org/10.3389/fimmu.2019.01642

Gene markers (3):
CD14+, FCN1+, VCAN+

Protein markers (4):
CD14++, CD16+/-, CD64+, CD11b+
